oxidised low-density lipoprotein particle clearance
Rattus norvegicus, Gene Ontology annotations

The process in which an oxidised low-density lipoprotein particle is removed from the blood via receptor-mediated endocytosis and its constituent parts degraded.

Identifier: GO:0150024
Synonyms: ox-LDL particle clearance; oxidised LDL particle clearance; oxidized LDL particle clearance; oxidized low-density lipoprotein particle clearance; oxLDL particle clearance
Parent terms: is a plasma lipoprotein particle clearance
Aspect: biological process
Evidence codes: ISO sequence orthology

Genes annotated directly (3):
- Cd36l1 (CD36 molecule like 1): involved in, ISO
- LOC134486712 (platelet glycoprotein 4-like): involved in, ISO
- Cd36 (CD36 molecule): involved in, ISO
